Organism: Homo sapiens
Source: Harmonizome dataset Allen Brain Atlas Adult Human Brain Tissue Gene Expression Profiles
Set type: tissue
Association: gene-tissue associations by differential expression of gene across tissues
Measurement: gene expression by microarray

High expression (1643):
PSG3, HSD17B13, LOC100132240, SLC10A5, NUP35, EXOG, CASP12, GPBP1, NAPRT, SMYD3, MFAP3, SPATA9, JAML, H4C1, SCNM1, CKMT1B, ZNF441, FBXO5, H4C3, LINC00115, ATF1, LOC441728, POLE3, TMEM62, SUMO2,
GABRA6, SHLD1, ERCC6L2-AS1, MCU, MFAP1, CYB5R4, POLR2B, ZNF559, ZCCHC4, ZNF564, GTF3C4, DRG1, KAT7, METTL13, HCG4, DHX9, CRTAM, GPR137C, VSIG8, ZRANB2, ZNF57, SLC25A27, CHN2, GCK, ANP32A,
ZNF433, PCDHA8, VPS72, MATCAP2, H4C14, H4C5, ZBTB38, ING3, LOC100129138, NHEJ1, EEFSEC, DMC1, HPX, ZBTB41, SASS6, ZFY, KCNJ3, TBC1D23, FGF5, RIOK2, ZNF830, NAB1, CCT8, UBN2, AQR,
SNIP1, H1-10, PNRC1, TIMM21, PCM1, HDX, ZRANB1, ZNF680, LOC100289026, NUBP1, SGF29, VAMP4, MFF, KIAA1586, RHOXF1, AIP, ZNF507, ABHD13, MEPCE, RNF34, XRN1, RDM1, CDK8, CERKL, PRPF6,
ZDHHC21, POLE, DIS3, ZNF519, CKMT1A, SDHAF1, CPN2, ZNF670, RPL7, SCNN1G, WDR89, ZNF709, LIN7C, EXOSC7, HELQ, KRTAP1-4, GLIS1, SF3A3, ARIH1, STK31, ZNF718, ZNF765, H4C8, OR10K1, USP15,
PURG, TNFSF4, PHIP, SENP1, ZNF430, VHLL, CPSF6, ZNF200, LOC100130700, PTEN, PHC3, MBTPS2, H1-4, MALT1, MIER1, TFAMP1, POLR3C, SLIRP-OT1, ZNF28, ZNF343, NUFIP1, H2BC8, HNRNPA1P12, C5orf46, ZNF442,
LAMC2, YAE1, GOLGA6C, RPS6KB2, MCPH1, DEK, BAG5, THAP11, SRSF10, KRT34, SYT14, DDX50, ZNF616, KCNK10, CUZD1, KRIT1, PAFAH1B3, PLPP6, WDR33, FIGNL1, PPIG, MICA, CWC22, APMAP, THUMPD2,
ZNF749, RBM15, USP1, TMEM177, ARMC7, RNF5, ABHD18, ARRDC3, HNRNPA3P1, ZSCAN26, MIER3, RFC3, H3C8, CD2AP, PLK5, TTC33, RPL11, H2BC15, ZNF540, AASDH, SPESP1, CAPN5, ZNF416, RSBN1, H3Y1,
ZNF563, RPS3, SOCS5, FRMD6, POP7, AMDHD1, ZNF638, H1-2, TSNARE1, NRF1, HNRNPA0, KANSL1-AS1, ZNF350, ZNF700, NANOGP1, XPNPEP1, EIF2A, PAXIP1, LOC728485, PANK1, STAM, LOC100128174, LOC729222, SLC25A38, RPS21,
PARGP1, ZNF738, PPHLN1, MAGOHB, OBI1, H2BC5, RIPPLY2, ZFX, VPS26A, ZNF578, C5orf24, C11orf58, PUM2, TXNDC11, CNOT2, VPS45, NKAPD1, ZNF678, OXA1L, ZNF547, URI1, YY2, ADAM9, ZC3HC1, ALG10B,
HBS1L, POLR2J4, CCNQP1, VIRMA, TTC17, CLK3, RSL24D1, PER3, WAC, ZNF484, LINC00526, RAB28, SMAD4, INTS6, NUP58, RBM27, SNRK, MED6, ZNF233, CA13, PABIR1, CCDC107, ZNF585A, EDF1, TCP10L,
ZNF493, EIF3E, PALB2, HERC3, KIF20B, FBXO22, MAGEE2, COL19A1, MIR4453HG, IBSP, RPS11, RAB3IP, FAM24B, DGKE, MSMP, ANP32E, NCK1, LCLAT1, CGRRF1, MSR1, ZNF595, ZNF780A, ZNF274, CTNNB1, MTMR7,
ATRX, H2AC8, HIPK1, ZNF227, CCDC18, MTNR1A, H2BC10, OR6N1, NUDCD1, USPL1, UBAC1, DDX39B, SETX, CNTLN, P2RX4, CSNK2B, CPLX4, MTPAP, NSD3, RFESD, PRKY, ZNF248, BCCIP, EIF4B, H2BC11,
IREB2, NPM1P39, TRIM62, POLN, CCT4, H3-5, LURAP1L, NCOR1P1, CCDC117, GOLT1B, FBXO25, LOC643630, MTERF1, SLC16A9, PLA2R1, ZNF879, SEC24A, CPEB4, SLC27A3, ANKRD12, ZNF180, SUPT16H, GPATCH1, MGC27382, CREB1,
EIF3LP3, METAP2, HNRNPA1P60, LSM2, API5, H3C1, FAM13A, ZNF671, WTAP, ZNF800, RNF103, TMEM161B, FBXL22, B4GALT4, DESI2, SSR2, CSNK1A1P1, CCDC12, HERC2P4, ABCD2, EIF3F, NR1D2, FASTKD2, H2AC21, RPS4Y1,
TTTY10, GALK1, METTL25, USP9Y, ZNF300P1, GNRH1, ZNF791, VPS54, RIC1, ZNF175, ZNF486, MYNN, RMND5A, PHB2, POU2F1, COG2, ABT1, AFTPH, ADAM22, BUB1B, MARCHF8, PI4KB, DDX23, NAXD, H4C13,
RPS8, PRO2012, FEM1C, FOXD4, ZNF699, PSIP1, ANKRD49, BANK1, TMEM11, RPL13AP20, H3P6, VPS13B, RIMS2, SLFNL1, STAC3, FAM120B, ZNF304, GGNBP2, MIIP, TP53TG3, PCBP3, RAPGEF6, SF3B3, XPO4, CCT3,
SYNCRIP, ZNF17, HNRNPA3, JMJD1C, ZP1, CA10, C2orf42, FAM133B, YIPF7, KATNBL1, GALNT7, IFNE, CSTF1, MXI1, BAGE4, LYST, PIK3R3, H3C7, PHTF1, ZDHHC17, ZNF726, H3C10, LYSMD3, CHD1L, G2E3,
TTF1, POLB, TMEM129, SPOP, AGL, ZNF644, UBXN1, ZDHHC13, LOC729409, FBXO4, BCL6, RAB5B, ZNF582, BRWD3, ZNF770, MCM6, ANKRD28, HSD17B11, MTHFD1L, MED24, GALNT13, ABHD10, VPS37A, CNOT6L, NUP160,
RNF183, FUT9, XAB2, POLR2H, ZNF223, ZNF14, PRKAB2, DEPDC1, H4C2, DENND4A, ZNF143, RPAP2, ZNF473, SERBP1, KIAA1143, CAPN14, ZBTB11, CFAP299, FLJ37201, MGAT4A, RPL23AP32, SLC2A3P1, PCF11, LEO1, ANKRD36C,
ZNF443, CWF19L2, SYCP2, H2BC26, LOC100131943, GTF2A1, H3C2, PPM1D, REL, CCDC82, CHD1, SEPHS1P1, POMGNT2, DUS1L, DDX31, COPG2, CASP3, ATAD2B, RPL15, PLEKHO1, PDK1, ZSCAN16, H3C3, DCAF8L2, ZNF300,
SS18L2, KDM5B, BTD, UBC, POLA2, SMCHD1, MICU3, ATAD5, RCOR3, FAM50B, SREK1IP1, ETV1, TTTY3B, ZXDB, ZNF329, H2AC25, RNF111, RIPK3, GINS1, H2BC14, ZNF470, PRP4K, GPR180, TEKT3, ACAD8,
ST7-OT3, TUBD1, H2AC1, RPS4Y2, LOC646127, LOC730268, RRAGD, GTF3C5, SLC33A1, TXNDC16, CCDC138, SNRPB, RNF146, SMG1P1, LOC100287049, ZNF625, KLF11, HNRNPH1, SEPHS1, ANGPTL7, TSPAN9, STAG1, BMS1, GKAP1, RRP15,
TNF, EIF1AX, LINC01205, PARP16, MZT1, SVBP, HTR5A, CA4, DPH6, HNRNPA1, UTY, CHD9, MAPK14, PHC1, RPL6, IGBP1, LOC440180, LOC100288788, RPL18, ZNF468, ZNF33A, ZBED8, GCNT1, USP47, TRIM4,
NANOG, CCZ1, MAF, ZNF141, HYMAI, COG4, PIAS1, CYB5A, TTI2, KDM1A, TIMM9, DHX15, PPP2R2D, UBTD2, DEDD2, TRIM32, FSTL5, VWC2, TLCD4, IP6K2, SETDB1, UBA2, LNPEP, ABHD16A, H3-3B,
KLRA1P, KCND2, CKAP2, MNS1, SAV1, DUSP16, BEST3, TTTY15, DNAJC3-DT, CCT7, ZNF439, CARMIL1, MROH8, TUBE1, GMNN, PIK3R4, ZNF280D, HEXIM2, PCMTD2, CCNG2, H2BC9, BAGE, LCOR, CLP1, TSLIG3B,
H3C4, H2AC16, TRAPPC2, HACD1, H3-3A, CENPC, PAXIP1-DT, ZBED8L, CHIC2, LRRC37A16P, HOOK1, HDDC2, PA2G4, EPB41L4A-AS1, ZIK1, LOC100287430, CCDC186, NUP205, ZNF225, COQ10B, ZNF420, LRRC40, RSRC2, CNPY1, ZC3H11A,
ZNF382, EPC1, LGR4, NEU1, RALGAPB, NTM, RPL13AP3, MPLKIP, ZFP82, YEATS4, RPL10L, ARSG, SNX25, MTF2, JADE1, MAF1, PDE7A, BORA, RRH, ESCO1, LSM8, ZNF79, ARVCF, PRC1, THUMPD1,
EEF1AKMT2, YTHDC1, DFFB, METTL24, THAP1, TTC16, HPS1, NSD1, CLIP1, STYX, PROCR, PLCL2, SHPRH, ANAPC10, RMND1, ZNF263, ZNF253, ZNF546, LOC646903, SCN2A, MTDH, ZFPM2, MPP7, NMD3, SMC3,
PRPF18, PDCD6IPP2, PANK3, FBXW2, RPL10A, ZNF90, LTA4H, H3C6, TRMT2A, AGAP11, KMT5B, MED13, LRIF1, APEX1, SLITRK4, RPS6KB1, COL21A1, OXCT2, LSM6, ANAPC16, TSPAN1, ERVW-1, BCL2L15, PRPF8, KPNA5,
CYP39A1, DDIT4, ARHGAP29, TSKS, SYT4, GABPB1, GPN3, TENT4B, LOC100133299, CYC1, TTBK1, BTBD3, TAS2R45, R3HCC1L, PSG11, RPL13AP5, ZNF813, RNF148, NRIP1, NBEAL2, MXD1, DDX43, GPALPP1, USP37, LIPI,
OXSM, POLL, SETD2, GIN1, RALGAPA1, ATF7, UNC13C, SEC22A, FKTN, CLVS2, ZNF845, ZNF91, PPP4R3B, CSTF2, DDHD2, NHLH1, ABHD6, H3C13, FAM76A, ZNF207, ALG2, NFKBIE, ZNF732, ZNF589, MED30,
CELF5, INO80, SMG1, H3-4, ANKRD36B, DIPK2A, CST6, LOC649294, HNRNPLL, DCLRE1C, BEND3P3, ELK4, MPZL3, ZNF600, EML5, ARAF, NPM1, RABGAP1L, RPL3P2, RGPD1, GPR19, PRPF4, DDX20, ZNF34, ZNF282,
MICU1, RBM8A, NPAT, LOC729141, GPT, FOXN2, RBL2, BDP1, RNF166, ZNF583, RINT1, LACTBL1, PPT2, LINC03124, RELN, LIN7A, GUCA2B, POC5, PCGF3, DNAH2, FKBP14, SP4, CAMSAP1, ABCA11P, GRWD1,
PLPP7, ZNF230, ZC3H6, CEP85L, NHLRC2, MAIP1, PRSS55, WDR20, MICAL2, ZNF528, LIPT1, LSM7, TDRD6, LUC7L3, FSCN3, MORC3, RNF8, RNFT1, MAB21L1, DPY19L2P4, ATP6AP1L, COL27A1, CASP8AP2, ZNF254, UBE2E1,
FHIP1A, LOC643441, LOC100289230, UBE3B, MYEF2, PCDHGA9, ESM1, BTG1, TOPORS, CXXC5, TCAIM, ANKRD18B, TADA2A, BLMH, ELOF1, HEATR6, ADD3, KCTD6, ZNF567, ADAMDEC1, EPB41L5, GEMIN4, ZFC3H1, H4C4, HAUS3,
CCNT2, ZNF654, PWWP2A, ZNF681, TIMM44, ZNF222, TIGD6, XIRP1, PRRC1, ATF7IP, CHD2, LOC493754, ZNF549, POLK, CNOT6, CSGALNACT2, ENO2, NDP, ELP4, PIKFYVE, DUS2, CFAP97, ERRFI1, SPAG1, THAP2,
FGF20, ZNF250, DRAP1, FANCM, ZFP1, SLC26A2, EED, PM20D2, KBTBD8, IST1, ANKLE2, MAPK6, UTP14C, KBTBD3, ZNF283, ZNF83, ZHX3, CCDC89, PCDHA5, EPM2AIP1, DAB1, RNF113A, ZNF112, SLC35A3, ASB8,
UBXN7, KDF1, CIART, HSF2, ERCC6L2, FASTKD5, TMF1, RCHY1, ABHD14A, NAAA, GTF2F1, LOC100286946, SQSTM1, AGPS, TBP, HPCAL1, TIAL1, EMSY, ZNF121, RLF, SPIN3, LMNB2, CD200R1, TCEANC, YY1AP1,
H3C15, S100A7, TDP1, SLC35F3, ZMYND8, HDHD3, ACADSB, SMC5, CRYZL1, ZKSCAN7, SNRNP200, PBRM1, RPS6KA5, BEND3, WDR25, ZNF607, APRG1, ZUP1, CUL3, MRGPRF, PPP6R3, MAGIX, ST6GALNAC4, RPL21P44, CCAR1,
GTF2E2, CDKN2C, USP48, PHF3, SF3B1, KRABD1, FABP7, HCG27, DCLRE1B, AKAP9, PARK7, LIN9, ZNF137P, ZNF292, ARID4B, POLR1B, CTCF, MTO1, H2AC13, GRIK2, FAM135A, POFUT3, ANKDD1A, LOC100131289, NUP98,
MALAT1, PDE3B, EBLN2, TFDP3, ZFAND1, SUMO4, MAP3K21, AS3MT, ULBP2, ACBD6, ZNF529, ZNF599, MBTD1, CLK2, LOC730110, HNRNPK, LIF, AHCTF1, PDE1A, C17orf58, DNASE1, RPL9, ATP11B, GRIA4, MTIF3,
TFB1M, CEP97, TAS2R5, SLC26A5, BMS1P1, EZHIP, ZNF875, OXSR1, ZNG1A, CCDC28B, ANAPC7, CKS2, RPUSD4, SEC13, LRBA, GLMN, TTC27, PDIK1L, MRRF, MAP3K1, CCDC93, CDKN1B, LINC01560, SNHG10, ZNF789,
CAPN10, ERI1, EPC2, LMBRD1, ELL3, ALX3, DTWD2, ZNF224, LTBP3, MICB, EEF1D, C9orf72, NOSIP, LINC00467, TFAM, MCM2, RNF185, MCTP1, GLCE, RPL13, NOX5, IGFBP4, NAA15, USP32P2, MON2,
CDK13, NRXN3, PCDHGB3, ALS2, TMEM214, MNAT1, SMPDL3A, CAMK4, WDR11, PSD3, OIP5-AS1, ZNF772, ZNF232, MAP3K2, RPL17P50, RAB40A, ZNF256, PIWIL4, RSF1, SNHG17, C2CD5, BAGE3, LEMD3, RNF212, LOC642929,
ZNF655, SLAIN2, COPS6, NEU2, TPRKB, TTK, H2AZ1, POLR1D, EIF2S2, TRIM55, SKA2, MTHFSD, PMS1, USP34, RNF150, EDRF1, RFC2, UBA6, ARFGEF3, SLC30A7, QSER1, MTREX, RBM7, WAPL, SMNDC1,
SGCZ, SELENOI, HELLS, ZNF611, RACK1, RPL5, SNW1, ZNF613, PIP5KL1, HNRNPU, IQCF2, ZNF514, CA3, SMARCD2, TPRA1, PDCD2, C1QTNF2, NREP, SPMIP4, EIF3D, MCMBP, THAP7-AS1, LOC220729, RPL4, GLYAT,
SENP7, DRAM2, TRMT11, PSMD9, NIBAN3, EIF2B5, PRIMPOL, ZNF354B, NFIB, RSBN1L, EVA1C, H2BC21, HNRNPD, NR3C1, NUP133, MED13L, KRTAP4-2, GEMIN8P4, ZNF761, DDX42, CBS, LEF1-AS1, FANCB, ZNF429, GORAB,
THAP5, LIMA1, PRORSD1P, ZIC2, CWC25, IARS1, TRIM9, USP45, ZNF502, TRIM33, ZNF682, C8orf76, ZNF561, HECTD2, GOLGA8O, COQ10A, ADRM1, SMARCB1, ZP3, KDM4D, TET1, RPS5, KLHL8, HDAC8, MLH3,
BMI1, CDK12, TRIM3, PARD6A, TMEM61, ZNF782, SLC66A1, GOLGA4, ZNF155, HAGH, PKIB, RAB23, ZBTB49, ETAA1, SMARCAD1, THOC3, TTC7B, MOGAT2, RPA1, RSL24D1P11, H2BC7, TSC22D3, C2CD3, XKR8, PHF21A,
GSTCD, COL13A1, FBXO31, RPP38, VAPA, ZNF788P, YTHDF2, PPP1R35, SLC41A3, CAND1, RBM23, PCDHA11, P4HB, ACSF2, ZNF550, RGS17, REV1, H3C11, ZNF160, FBL, LUC7L2, HDHD5, ZNF615, SLC15A4, FCHO2,
NOD2, MARCHF7, GIT2, MIR31HG, PPP1CC, RXFP4, RAD23B, ECI1, ARL5B, MGC70870, PCDHA1, RFXAP, RAB12, CRK, AGAP4, ZNF816, HNRNPDL, H2AC12, SIRT7, SHCBP1, PISD, C3orf38, DEGS2, NBPF15, DCAF13P3,
CTDSPL2, SYCP2L, LOC338620, MTERF2, NFIA, NR2C1, PSMD6, SS18L1, LOC389765, SLC38A2, KDM6A, PHF20, AFG2A, ARMC8, TGFB1I1, RBIS, FOXO3, GABPA, ULK2, CLOCK, PCDHGA5, ATG2B, GFPT2, ZNF492, GCNT2,
ZGPAT, SNRPA, UBAC2, ZNF596, ZNF496, ZBTB25, FARS2, ARID2, FREM1, PLAG1, ZNF267, PRKAB1, NOA1, PCNA, LMNB1, SRSF8, SCAF8, ALG10, DCPS, CIPC, CLEC4M, FLRT3, KLHL29, MAB21L4, KIN,
PLK4, RPS15, LINC00900, IL17RE, ZNF136, LAMC1, ZBTB34, ALPI, PAX6, KRT18P65, SLF1, CEP120, PIGS, DOP1A, OR5B17, LOC256374, ZNF410, LINC01003, RMI1, C1orf162, MCM8, SF3B2, ZSWIM9, GNPAT, ZNF799,
COIL, RYK, HAUS1, TINF2, DDX47, CCNI, KAT8, MRPL45, TOP1, SLC6A7, PRPSAP2, PCDHB16, RPL35A, ZNF182, PECR, ANKRD39, UNC80, RPIA, HNRNPM, LINC00472, RPS27A, AP4B1, EXOSC9, TSTD3P, NOP53,
TARDBP, THAP7, NOL10, COG7, LSM5, TOP1P2, AKAIN1, MINDY2, ZNF41, ZNF451, SAMTOR, TET3, LOC401805, ACAP2, DTYMK, PDCD4, SNRPC, TBC1D3F, RBMXL1, FAM219B, RIC8B, CCDC144A, GUCA1B, SRSF2, LHFPL6,
TFDP1, ELMO2, ZNF22, HNRNPR, YOD1, COLQ, H2BC4, KCNRG, KRT33B, MLST8, HLA-DPB2, C18orf15, SPSB3, LOC646870, TAS2R43, SETD5, MED23, PHF6, RWDD4, PAPOLB, RFX7, RBFOX2, PPFIA1, TOPBP1, DCAF10,
CSNK1A1L, ZNF415, STKLD1, MYL4, HELB, MYSM1, SMAD5, B3GAT3, POLR2D, ZNG1E, ADPRM, ATP6V0E2, SMG7, UTP18, SUGT1P3, NUDT6, TXNDC12, HIRIP3, HMCES, LYG1, PCDHAC1, SRFBP1, KDM5A, C11orf68, LEAP2,
C2orf15, DUSP12, ZNF92, QSOX2, NUP88, ZNF197, RICTOR, ZNF543, ZNF521, FUNDC2, TRPM7, GMPS, KCTD14, SEC14L1, ARB2A, GNB5, ZNF408, BDKRB1, ZNF702P, BTF3P11, ZNF285, ZNRF2P1, MMADHC, SLC35B4, XRN2,
APPBP2, CTAGE10P, GSTA4, ZNF675, PCIF1, SMG1P2, COG6, EIF2B4, RAF1, ZNF273, AAAS, TTTY14, BCLAF1, H2BC6, PRDX5, SNORD14E, RBM12B, OPLAH, CARNMT1, ATP5F1B, ACSS2, ZNF518A, GPHRB, SPTY2D1, MAML2,
CCNB1IP1, SLC9A5, RPL17, FAM185A, NUFIP2, CTBP2P5, ZNF597, KRT8P45, ASB7, PPP4R1, TBC1D2B, HNRNPKP3, CTDSP1, ZNF669, MTCH2, TMEM222, LOC157562, NR2F2-AS1, AUP1, RBM26, FBXL5, DNTTIP1, APBB1, TMLHE, ZDHHC2,
NAA16, ARMCX4, WDR70, PARP2, CFDP1, MARCHF6, RPL10P1, ERC1, ORC5, CACNB4, DENND4C, MYMK, HSD17B1, RNF144A, LOC100288893, ERP44, ZNF383, NUP153, ZNF623, CNOT4, SESN1, CTSK, CD46, DHX35, ZNF287,
ZCCHC10, BTBD7, TYW1B, RIF1, CTAGE1, NKAPP1, NARS2, SRGAP3, DHX16, JPH1, SNHG7, NFATC3, LRCH3, H2BC17, SMIM3, EPHB1, PCDHGB7, SLC35B3, TAF7, LOC285074, ZNF302, ZNF148, PSMC1P4, RNF168, USP3,
BMPER, SLC16A14, OVGP1, ZNF586, COPB1, H2BC13, EEF1G, MED17, SPEN-AS1, ZNF880, NUP42, WSCD2, FAM78B, H2BW4P, TPRN, PKN3, CYP2R1, MARS2, ZNF26, ARF6, DHX38, LPCAT3, ZW10, KIAA0825, EAPP,
USP28, BMP4, MLLT10, WFDC21P, RWDD3, LOC440311, NBEAL1, ALYREF, POLD2, MRFAP1L1, STOML2, KLHL20, TNKS2, ST7, LOC100131510, NUDC, CNPPD1, LOC653513

Gene list: III, left, lateral hemisphere
